sangivamycin
Homo sapiens, Probes & Drugs

Targets (14):
- ADK (adenosine kinase): biochemical pActivity 6.33
- ADOK: biochemical pActivity 4.78
- DOT1L (DOT1 like histone lysine methyltransferase): biochemical pActivity 4.58
- GRK1 (G protein-coupled receptor kinase 1): biochemical pActivity 6.75
- GRK2 (G protein-coupled receptor kinase 2): biochemical pActivity 4.17
- HSPA8 (heat shock protein family A (Hsp70) member 8): biochemical pActivity 5.48
- PRKCA (protein kinase C alpha): biochemical pActivity 4.96
- PRKCB (protein kinase C beta): biochemical pActivity 4.96
- PRKCD (protein kinase C delta): biochemical pActivity 4.96
- PRKCE (protein kinase C epsilon): biochemical pActivity 4.96
- PRKCG (protein kinase C gamma): biochemical pActivity 4.96
- PRKCH (protein kinase C eta): biochemical pActivity 4.96
- PRKCQ (protein kinase C theta): biochemical pActivity 4.96
- PRKCZ (protein kinase C zeta): biochemical pActivity 4.96
